microRNA set: synaptic vesicle maturation (GO:0016188)
Species: Mus musculus
Database: miEAA, GO Annotations indirect mature

microRNAs (19):
- mmu-miR-129-1-3p
- mmu-miR-129-2-3p
- mmu-miR-136-5p
- mmu-miR-15a-5p
- mmu-miR-1896
- mmu-miR-301b-3p
- mmu-miR-3064-5p
- mmu-miR-3085-3p
- mmu-miR-30e-5p
- mmu-miR-335-3p
- mmu-miR-340-5p
- mmu-miR-362-5p
- mmu-miR-466d-5p
- mmu-miR-466i-5p
- mmu-miR-466k
- mmu-miR-466l-5p
- mmu-miR-466n-5p
- mmu-miR-758-3p
- mmu-miR-9-5p
